Organism: Homo sapiens
Source: Enrichr library Rare Diseases AutoRIF ARCHS4 Predictions
Set type: genes associated with a disease
Resource: https://amp.pharm.mssm.edu/geneshot/

Genes (200):
A1CF, A2M, ABCB11, ABCB4, ABCC2, ABCC6, ABCG5, ABCG8, ACAA1, ACOT12, ACOX2, ACSM2A, ACSM2B, ACSM5, ADH1A, ADH1C, ADH4, ADH6, AFM, AGFG2, AGT, AGXT, AHSG, AKR1C4, ALB,
ALDH4A1, AMBP, AMDHD1, ANG, ANGPTL3, AOX1, APCS, APOA2, APOA5, APOB, APOC1, APOC2, APOC3, APOC4-APOC2, APOF, APOH, APOM, ARG1, ARSL, ASGR1, ASGR2, ASL, BAAT, BHMT2, C2,
C3P1, C4A, C4B, C4BPA, C4B_2, C5, C6, C8A, C8B, C9, CFB, CFH, CFHR2, CFHR3, CFHR4, CFHR5, CFI, CNOT1, CP, CPB2, CPN1, CRYAA, CYP2A6, CYP2B6, CYP2C8,
CYP2C9, CYP2D6, CYP2E1, CYP4A11, CYP4A22, CYP8B1, DPYS, EHHADH, ENTPD5, ETS2, F11, F12, F13B, F2, F5, F7, F9, FABP1, FGA, FGB, FGFR4, FGG, FGL1, FMO3, FMO5,
FTCD, G6PC1, GCKR, GJB1, GLTPD2, GLYCTK, GYS2, HAAO, HAL, HAO1, HAO2, HGD, HGFAC, HNF4A, HPD, HPN, HPR, HPX, HRG, HSD17B6, HYAL1, IGFBP1, INHBC, ITIH1, ITIH2,
ITIH3, ITIH4, KNG1, LPA, LRP5, MASP2, MAT1A, MBL2, MLXIPL, MST1, MST1P2, MTND4P20, NECTIN2, NR1H4, NR1I2, ORM1, ORM2, PAH, PCK1, PCK2, PCSK6, PCYT2, PGLYRP2, PIPOX, PLG,
PLGLB2, PON1, PROC, PRODH2, RAB17, RBP5, RP11-903H12.5, RP4-608O15.3, RP5-966M1.6, RRBP1, RREB1, SAA4, SDS, SEC16B, SELENOP, SEMA4G, SEPHS2, SERPINA1, SERPINA11, SERPINA4, SERPINA5, SERPINA7, SERPINC1, SERPIND1, SERPINF2,
SHMT1, SLC17A9, SLC22A1, SLC22A7, SLC25A47, SLC27A2, SLC2A2, SLC38A3, SLC39A14, SLCO1B1, SNTB1, ST6GAL1, TAT, TDO2, TF, TFR2, TJP2, TMPRSS6, UGT1A3, UGT1A4, UGT2B10, UGT2B4, UGT2B7, UROC1, VTN

Gene set: Benign metastasizing leiomyoma
